Organism: Rattus norvegicus
Source: Gene Ontology annotations
Aspect: biological process
Evidence codes: IEA electronic annotation; ISO sequence orthology

Genes annotated directly (3):
- C1qtnf4 (C1q and TNF related 4): involved in, ISO
- Gfi1 (growth factor independent 1 transcriptional repressor): involved in, ISO
- Ripk1 (receptor interacting serine/threonine kinase 1): involved in, IEA; ISO

GO term: positive regulation of interleukin-6-mediated signaling pathway
Any process that increases the rate, frequency or extent of an interleukin-6-mediated signaling pathway.
Identifier: GO:0070105
Synonyms: positive regulation of IL-6-mediated signaling pathway; positive regulation of interleukin-6-mediated signalling pathway
Parent terms: is a positive regulation of cytokine-mediated signaling pathway; is a regulation of interleukin-6-mediated signaling pathway
Regulates: positively regulates interleukin-6-mediated signaling pathway
